Organism: Homo sapiens
Source: Rat Genome Database disease ontology annotations
Evidence codes: EXP inferred from experiment; IAGP association of genotype and phenotype; ISS sequence or structural similarity

Genes annotated directly (1):
- CIB2 (calcium and integrin binding family member 2): EXP from CTD PMID:23023331; IAGP from ClinVar; IAGP from OMIM; 5 more

Disease: autosomal recessive nonsyndromic deafness 48
An autosomal recessive nonsyndromic deafness that has material basis in mutation in the CIB2 gene on chromosome 15q25.
Identifier: DOID:0110505
Synonyms: autosomal recessive deafness 48; AUTOSOMAL RECESSIVE NONSYNDROMIC HEARING LOSS 48; DFNB48
Parent terms: is a autosomal recessive nonsyndromic deafness
